Transcription factor: ZNF197 (zinc finger protein 197)
Species: Homo sapiens
Database: ChEA3 tissue library, muscle
Content: genes co-expressed with the factor in samples of this tissue

Co-expressed genes (300):
ZNF638, ZNF776, TRAF6, ZNF606, TRIM13, METTL15, LCORL, ZNF586, ZNF227, ASXL2, PCF11, ZNF510, HELZ, GPBP1L1, LTN1, TTBK2, ZFP30, ZNF44, PCM1, TOGARAM1, ZNF235, ZNF417, PIAS2, BRD10, GPATCH2L,
PPP6R3, ZNF250, CEP83, ZNF573, ZNF566, ERCC6L2, ANKRD26, FBXO38, SPAST, ZNF791, LCOR, CDC5L, BRWD1, RBM12B, VPS8, ATF7IP, ZBTB37, LNPEP, ZNF644, NHLRC2, ZC3H6, SEPSECS, CEP350, KANSL1L, MGA,
PEX1, ZNF543, ZNF808, USP47, ZFX, ATG2B, DOP1A, DZIP3, CEP192, SMAD4, PHF3, LRP2BP, SNX13, ZNF264, VCPIP1, ZMYM2, ZNF790, ZNF721, MLH3, ICE1, ZNF33A, ATRX, MYO9A, MTR, RP11-1023L17.1,
UBN2, ZNF780B, ZNF875, DICER1, IKZF2, FBXL4, RICTOR, DMXL1, SETD2, BLTP1, TLK2, MED13L, HIPK3, LNPK, RBAK, ZNF253, PGGT1B, WDR7, ZNF782, SPG11, GIGYF2, ACOX1, MED13, LRP6, KMT5B,
ZNF594, EPC1, UBXN2A, CNOT4, PLEKHM3, RB1CC1, LRRC37A3, PHIP, TUT4, PTBP2, DMD, KRIT1, USP9X, ATAD2B, UBE3A, SP4, ZNF407, RANBP2, ZNF148, H4C16, RBM41, FANCM, LRIG2, STRN3, TDRD3,
HECTD1, RBM15, APC, SYCP3, AKAP9, ROCK2, RALGAPA1, MTPAP, USP31, NAA25, GAPVD1, RSBN1, SCAF8, KPNA6, ZNF546, ELF2, ANKAR, HDAC9, CEP97, ZNF17, BPTF, THAP9, ZNF595, KLHL24, PTPN4,
CACUL1, ZNF292, TTC21B, BIRC6, PHC3, RC3H1, CHD9, SENP6, CPLANE1, SPATA7, CEP85L, TET2, ALMS1, RMND5A, TNRC6B, ZNF805, ASH1L, DYRK1A, ZNF248, ZNF552, FILIP1, DBT, BDP1, HOOK3, ZNF91,
QKI, TNKS, ESCO1, TULP4, ARFGEF1, KIAA1143, COG8, LONP2, ZNF680, ZNF844, ATE1, VEZT, KDM5A, CRYBG3, ZDBF2, ZNF398, N4BP2L2, HMBOX1, KTN1, RP11-420K10.1, TTC23, ZNF418, ZNF507, ZNF770, ZNF81,
BAZ2B, SBNO1, MRPL37P1, TCP11L2, AHCTF1, GOLGA4, ZNF652, MAP4K3, HELQ, ARID2, TFDP2, TAOK1, ZNF615, MFSD8, CRNKL1, ZNF772, UBR2, ZNF84, KAT6A, MRPS30, TTN, ZRANB3, USP34, KCNAB1, ARK2N,
VPS13C, DDX6, FNIP1, EPS15, KIF27, TTC33, MAP3K4, CDKAL1, ARHGAP5, MIGA1, KIAA0232, DENND4C, ELK4, RNF169, ZNF484, ICE2, MPHOSPH9, BTBD7, PCCA, ZFP14, ZNF236, CPEB4, EPM2AIP1, ZKSCAN2, ZNF649,
SUGT1, TRAPPC11, CENPC, NCOA2, YTHDC2, ZNF658, GAB1, LIFR, TRIM23, DYRK2, PPP1R9A, HIPK1, ARIH1, PIK3C3, CARF, ZNF814, ZBED6, ZBTB44, KLHL28, ZNF154, CTNNA3, PIKFYVE, UBR1, ZMYM4, DCUN1D1,
USP37, ZC3H12C, BLTP3A, ZNF570, FAM135A, NR2C2, TAF8, INO80D, ZBED5, KMT2C, H2BC21, SENP5, DENND6A, SCAPER, RP11-701H24.9, PYGO1, UBR5, RTTN, RFX7, AP5M1, ZNF614, BARD1, VPS13A, RP11-454F8.2, CLASP2
